NEUROD4 (neuronal differentiation 4)
Homo sapiens, ChEA3 tissue library, upper GI

Content: genes co-expressed with the factor in samples of this tissue

Co-expressed genes (300):
HRH3 RPS16P8 LL0XNC01-116E7.1 XXBAC-B444P24.10 AP000350.6 FNDC9 NR4A3 TMEM179 PTPN20 PCDHA11 ECEL1P2 HCN2 SOX4 RELL2 KLHDC2 MTCYBP28 ERC2 LINGO2 DNALI1 PCDHA7 RP11-1264N5.1 TEX21P CLCN4 DDX25 KCTD16
KCNQ5 CASQ1 GPRIN1 CCDC28A STMN1 ATL1 ADAMDEC1 BRD9 APBA1 SCRT1 AFAP1 TAC1 ARHGAP42 RP11-134F2.8 NKAIN1 CDK5R2 RPS8P3 USP7 STMN2 MTCL3 JAKMIP2 RP11-567O18.1 RAB39A GPR22 XYLB
ALK CCBE1 FBP1 AC104634.3 NPAS4 CRMP1 PAK5 PRSS12 PELO RPL12P28 SEC14L1 ZNF792 RP11-44D5.1 INA MYT1 PSME3IP1 GTF2IRD1 PABIR3 KRT40 MARS2 DYNC1I1 RPL17P22 RP11-178C3.6 LRRFIP2 GLULP5
TUBB1 PTPN21 RP11-677N16.1 MRPS31P5 TAAR3P SNAP91 KLF6 NNAT PLEKHM3 ZNF536 SCAMP5 PARD6A FRG2C GPR27 SCN3B RP11-466H18.1 RP11-108B14.4 TRAM1L1 GPN3 MARCKSL1 EBF3 MYH16 CRHBP SATB1 RP11-157L3.11
CAVIN4 RPS7P6 RP4-791K14.2 HMOX2 TRMO USP47 DNAJC12 SNAPC4 CIB2 MEX3A TUBA5P ACAD8 HNRNPCP8 AUH RNF130 NPM1P2 SCG2 OLFM3 ADD2 F12 NSG1 PLPBP B3GALT1 CACNB3 SNPH
CCR10 CORO1B ZNHIT3 SUCLG1 RP11-367G18.2 CBLN1 GET1 LTAP1 RSPRY1 AARS2 DYM DPF3 CLGN ZMYM5 RP1-179P9.3 CPEB3 UNC79 ZNF408 TRPA1 ACYP1 ZIK1 FRAT2 PURG DSCAM TRIM60
ZDHHC11 AC006978.6 ARL15 IPO9 RPS4X S1PR3 AC008753.3 PCDH17 KRT8P41 LRRTM1 RP3-403A15.5 PRIM1 CRB3P1 TRIM42 RP11-32B5.2 RP11-545J16.1 AC092933.4 CCDC186 CADM1 WASHC5 DEFB122 DCAF12L2 OR6C71P CH507-42P11.1 BTBD8
AF165138.7 RP11-29O13.1 ANKRD13B PCLO RAB6B KALRN NUDT10 C2CD4D PDZD9 CH17-472G23.4 DTNA OR5P3 PSD2 FOXRED1 PNRC2P1 FIMP1 PCDHGB2 FGD3 NPM1P41 CMKLR2 IFIT5 HAND2 CHRNA7 TBC1D26 FBXW11
TEDDM1 CCT6A3P RP11-169K16.8 RAB11FIP4 MICU3 RIGI HDAC2 ZSWIM6 CUTA DHRS4 ZNF443 NPIPP1 ZNF232 FAM86C2P MUC7 RINL CDK5R1 ELAVL3 SLIT1 DCX MAP7 AC109829.1 DNAJC25 NUDT2 TIMM10B
DIRAS2 RNASEK-C17orf49 HSPA4L ARL4D GSTA4 AC016549.1 RPS12P5 GSTA3 NDUFB5 APLP1 ZNF501 TMEM59L PODXL2 CTTNBP2 CBX1 MYT1L ANK2 GPANK1 SPAG9 RPL32P29 CALM1 PRCD PNLDC1 C2orf76 NIPA1
BLZF2P COX6B1 GAL RNF20 ADAM11 ZNF175 HMX2 WBP2NL RP11-529A4.7 SFR1 LINGO1 VIPAS39 CTNND2 ZFP30 GAP43 FAM181A SRCIN1 ADAP1 SELENOW HOXD1 SLC25A53 ATP8A1 TMEM210 UBE2Q2P1 WASHC3
CILP2 NUDT14 RPL13AP2 PLCB1 TESPA1 TEKT1 GNB3 SEMA4F DIMT1 GPR162 ODC1 MFAP2 CBX4 ATP6V1E2 ZNF93 PLPP4 CICP11 POLRMTP1 BNC2 HEBP2 UNKL MROH2B CHMP2B UQCC6 KIF3C
